Organism: Homo sapiens
Source: Enrichr library ENCODE TF ChIP-seq 2015
Set type: target genes near binding peaks of a transcription factor in ChIP experiments
Resource: http://genome.ucsc.edu/ENCODE/downloads.html

Genes (1998):
AARS2, ABCA1, ABCA5, ABCC2, ABCC8, ABCD3, ABCG2, ABCG4, ABO, ACAD11, ACE, ACHE, ACKR3, ACP7, ACTMAP, ACTN3, ACTR6, ADAM33, ADAMTS10, ADAMTS15, ADAMTS16, ADAMTS18, ADAMTS19, ADAMTS3, ADAMTS8,
ADAP2, ADCY1, ADCY5, ADCYAP1R1, ADD2, ADGRA1, ADGRB2, ADGRB3, ADGRD2, ADGRL1, ADGRL2, ADGRV1, ADM2, ADRA1A, ADRA2A, ADRA2B, ADRB1, AFG2B, AGL, AGPAT1, AIF1L, AIFM3, AIM2, AJUBA, AKAP8L,
AKIRIN2-AS1, AKR1E2, ALDH1B1, ALDH6A1, ALG6, ALG8, ALK, ALKAL1, ALKAL2, ALKBH1, ALMS1, ALOX15, ALOX5, ALOXE3, ALX1, AMACR, AMPH, ANAPC7, ANGEL1, ANKMY2, ANKRA2, ANKRD18A, ANKRD20A8P, ANKRD34C, ANKRD36BP2,
ANKRD40, ANKRD42, ANKRD55, ANKRD63, ANO1, ANO3, ANO5, ANP32E, ANXA2R, AP1M2, AP2B1, AP2M1, AP4S1, APBA3, APLP2, APOE, APOL3, APTX, AQP9, ARHGAP40, ARHGAP42, ARHGAP8, ARHGDIG, ARHGEF16, ARHGEF6,
ARID3B, ARID4A, ARID5B, ARK2C, ARL5C, ARPIN, ARPIN-AP3S2, ART5, ASAH1, ASB13, ASCL2, ATCAY, ATG101, ATG14, ATG4C, ATP2A3, ATP2B2, ATP2B4, ATP2C1, ATP2C2, ATP5MK, ATP6V1C2, ATP6V1E1, ATP7B, ATP8A1,
ATP9A, ATR, ATRNL1, B3GALT2, B3GALT5-AS1, B3GAT1, B3GNT3, B3GNT7, B4GALNT1, B4GALNT2, B4GALT5, BABAM1, BANF1, BBS12, BBS4, BCAN, BCAS2, BCKDHA, BCL11B, BCL2L13, BCL6B, BCO2, BEGAIN, BHLHE22, BHLHE41,
BICRAL, BID, BIK, BLOC1S5, BLOC1S5-TXNDC5, BMF, BMP7, BOD1L1, BORCS5, BPNT1, BRD10, BRD7P3, BRINP1, BSX, BTG4, BTN1A1, BZW2, C11orf52, C12orf42, C15orf40, C16orf86, C17orf100, C1orf115, C1orf162, C1orf21,
C1orf54, C1orf74, C1QL2, C1QTNF4, C22orf23, C22orf39, C2CD2L, C2CD4C, C2orf15, C3orf70, C3orf80, C5orf22, C6orf120, C6orf141, C8orf34, CA11, CA12, CA4, CA8, CACNA1B, CACNA1C, CACNA1D, CACNA1E, CACNA1H, CACNA2D2,
CACNA2D3, CACNB2, CACNB4, CACNG4, CACNG8, CADPS2, CALB1, CALCB, CALY, CAMKV, CAMSAP3, CAMTA1, CAPRIN1, CAPZA2, CARD9, CARMIL3, CASP4, CASR, CATSPERZ, CBR3, CBS, CBX5, CBX6, CCDC149, CCDC157,
CCDC160, CCDC178, CCDC180, CCDC185, CCDC186, CCDC39, CCDC63, CCDC82, CCDC97, CCKBR, CCNB1IP1, CCNI2, CCNT2, CCPG1, CCSER1, CD177, CD24, CD247, CD274, CD302, CDADC1, CDC123, CDC20B, CDC25C, CDC27,
CDH1, CDH23, CDH6, CDHR1, CDIP1, CDK8, CDKAL1, CEBPZ, CECR7, CELF3, CELSR1, CELSR3, CENPT, CEP126, CEP192, CEP76, CETN4P, CFAP161, CFAP263, CFAP276, CFAP410, CFAP52, CFAP61, CFAP74, CFAP95,
CFL2, CGREF1, CHAD, CHAF1B, CHD5, CHDH, CHEK2, CHL1, CHMP3, CHP2, CHRDL1, CHST12, CHST4, CHST6, CHST9, CIDEA, CIMAP3, CINP, CIRSR, CIZ1, CKB, CLASRP, CLEC14A, CLEC2L, CLEC4GP1,
CLIC2, CLINT1, CLMB, CLPSL2, CLPTM1, CLSTN1, CLTCL1, CLVS2, CMC1, CMKLR2, CMSS1, CNEP1R1, CNFN, CNKSR2, CNMD, CNOT1, CNOT3, CNPY1, CNPY3, CNR1, CNTLN, CNTN1, COA4, COCH, COG5,
COG6, COG8, COL14A1, COL17A1, COL19A1, COL23A1, COL26A1, COL28A1, COL9A2, COLCA1, COLEC12, COPS4, COPS5, COX16, COX6A2, COX6B2, COX6C, COX7A2L, COX7C, COXFA4, COXFA4L3, CPA2, CPAMD8, CPD, CPS1,
CPVL, CPXM1, CR1, CR2, CREG2, CRISPLD1, CRMA, CROCC, CRYAB, CSF1, CSMD3, CSPG5, CTH, CTNNA3, CTTNBP2, CUEDC1, CUX2, CWH43, CXADR, CXCR4, CYB561A3, CYB5B, CYP1A1, CYP26B1, CYP2R1,
CYP2S1, CYP4F22, CYS1, CYTIP, DACH2, DBNDD2, DBP, DCAF11, DCHS2, DCTD, DCTN3, DCTN6, DDX19A, DDX24, DDX39B, DEGS2, DENND1A, DENND1B, DENND4A, DGAT2, DGCR5, DGKZ, DHDH, DHH, DHX38,
DHX8, DISC1, DIXDC1, DLEC1, DLG2, DLG3, DLGAP1-AS1, DLK1, DLL3, DLX3, DMAP1, DMRT1, DMRTA2, DNAAF3, DNAH2, DNAH8, DNAI1, DNAI3, DNAI7, DNAJB11, DNAL1, DOC2A, DOC2B, DOCK5, DOCK8,
DOK6, DOLPP1, DONSON, DPY19L2P4, DPYSL3, DPYSL5, DRAXIN, DRC5, DRD1, DRD3, DRG1, DROSHA, DSC3, DSCAM, DSCAML1, DSG2, DSTYK, DTNA, DUOX2, DUOXA2, DUSP18, DUSP19, DUSP26, DUSP4, DUSP9,
DYNLRB1, DZANK1, E2F4, EBAG9, ECHDC2, EDC3, EDIL3, EEF1B2, EFCAB11, EFNA2, EFNB3, EGFEM1P, EGFL6, EGFR, EGR1, EGR4, EHD3, EID2, EIF1AD, ELAPOR1, ELAVL3, ELAVL4, ELMO1, ELOVL7, ELP4,
EMC4, EMC7, EMILIN2, EMILIN3, EML2, EML5, ENDOV, ENHO, ENKD1, ENTR1, ENTREP1, ENTREP2, EOMES, EPB41L4A, EPB41L4A-DT, EPB41L5, EPCAM, EPHA10, EPHA3, EPN3, EPO, ERAP2, ERCC1, ERG, ERO1B,
ERRFI1, ERVMER34-1, ESAM, ESPN, ETFRF1, ETNPPL, ETS1, EXD1, EXOC3L2, EXOSC5, F2RL1, FA2H, FAAH, FABP3, FADS2, FADS6, FAF2, FAH, FAHD1, FAM117A, FAM120A2P, FAM131B, FAM20B, FAM216B, FAM241B,
FAM53C, FANCI, FAR1, FARSB, FBLN7, FBN2, FBXL21P, FBXO27, FEM1B, FERRY3, FEZF2, FGF10, FGF14, FGF14-IT1, FGF19, FGF20, FGF3, FGFBP3, FGFR2, FGGY, FHOD1, FIGLA, FIRRM, FLJ22184, FLJ32063,
FLJ36000, FLJ40852, FLJ41941, FLJ43390, FLT3, FLT4, FLVCR2, FNTB, FOXA3, FOXI2, FOXL1, FOXQ1, FRAS1, FREM2, FREM3, FRG1, FRG1BP, FRMD3, FRRS1L, FSAF1, FSIP1, FUT3, FYTTD1, FZD10, GAB3,
GABPB1, GABRA2, GABRB2, GADL1, GAL, GALNT13, GALNT17, GALNTL6, GALR1, GAPT, GAREM2, GARIN3, GASK1A, GATA2, GATA5, GATAD2B, GATM, GBGT1, GBX1, GCSH, GDAP1, GDF15, GDF7, GET3, GGA3,
GHR, GIGYF2, GIN1, GJA1, GJA3, GJB6, GJC3, GKN1, GLB1L3, GLDC, GLIPR1L2, GLP1R, GLRX5, GLS2, GLUL, GM2A, GNA14, GNB4, GNG13, GNG4, GNPAT, GNPDA2, GNRHR2, GOLT1A, GOSR1,
GPC3, GPC4, GPR12, GPR158, GPR160, GPR180, GPR21, GPR37, GPR50, GPR6, GPR83, GPRC5C, GRB14, GRB7, GREB1L, GRHL2, GRHL3, GRIA4, GRID2, GRIK1-AS1, GRIK3, GRIN2D, GRIN3A, GRM3, GRP,
GRWD1, GSC2, GSG1L, GSK3B, GSPT1, GSTCD, GTF2A2, GTF2F2, GTF2H1, GUCY1A1, GUCY2D, GUCY2EP, H1-9P, H2AC15, H2BC10, H2BC15, H2BC21, H3-3B, H3C10, HADHA, HADHB, HAGH, HAND2, HAND2-AS1, HAP1,
HAPLN1, HAPLN4, HAS1, HBG2, HBM, HCK, HCN4, HDAC9, HDDC3, HDGFL1, HELQ, HEPN1, HES2, HES5, HEXIM2, HGF, HID1, HIF1AN, HIGD1A, HIGD2B, HINT2, HINT3, HIPK1, HLA-H, HLF,
HMCN1, HMGCS1, HMGCS2, HMGXB4, HNRNPC, HOPX, HOXC12, HOXD8, HPD, HPGD, HPS5, HPSE2, HRH2, HS3ST4, HSCB, HSD17B4, HSPA12B, HSPA5, HSPB8, HTR1E, HUNK, ICA1, ICAM1, ICAM5, IDH1,
IDH2, IFI27L1, IFI30, IFI6, IFNA8, IFNK, IFNLR1, IFT56, IGF2BP3, IGSF21, IGSF3, IGSF9B, IKZF1, IKZF3, IL11RA, IL12RB2, IL17RB, IL1RAPL2, IL27RA, IMMP1L, INA, INPP4B, INPP5J, INSM2, INTS12,
IPO5, IQSEC1, IRF4, IRF8, IRS4, ISCA1, ISG20L2, ISL1, ISLR2, ISM2, ISY1, ISY1-RAB43, ITGA8, ITGA9, ITIH5, ITPRIPL1, JADE3, JMY, JPH3, JUP, KANK4, KATNIP, KBTBD8, KCNA1, KCNA3,
KCNA7, KCNC3, KCND2, KCND3, KCNF1, KCNG3, KCNH1, KCNH3, KCNH4, KCNH8, KCNIP4, KCNJ3, KCNJ4, KCNK1, KCNK12, KCNK15, KCNK17, KCNK2, KCNK9, KCNN1, KCNN2, KCNQ1DN, KCNQ2, KCNS3, KCNV1,
KCP, KCTD16, KCTD19, KCTD8, KDF1, KDM4A, KDM5C, KDM8, KDR, KIAA1549L, KIF11, KIF12, KIF19, KIF1A, KIF26B, KIF5A, KIRREL2, KIT, KLB, KLC3, KLF8, KLHL14, KLHL20, KLHL23, KLHL3,
KLHL35, KLRA1P, KLRG2, KNTC1, KRABD1, KRABD5, KRT1, KRT10, KRT72, KRTAP1-1, KRTAP1-5, KRTAP10-6, KRTAP20-1, KSR2, L3MBTL4, LAMA3, LAMB4, LAMP3, LAMTOR3, LARGE2, LAYN, LDAH, LENG1, LGI2, LGI3,
LGI4, LGMN, LGR5, LGR6, LHFPL3, LHX5, LHX6, LIN7A, LINC00184, LINC00242, LINC00312, LINC00324, LINC00626, LINC00862, LINC01630, LINC03042, LINGO1, LIPC, LIPG, LIPT1, LITAF, LKAAEAR1, LMAN1, LMO2, LMOD1,
LMTK3, LOC100128977, LOC100129387, LOC100130148, LOC100130275, LOC100130581, LOC100131067, LOC100132273, LOC100132707, LOC100132724, LOC100133315, LOC100190938, LOC100270746, LOC100287177, LOC100287559, LOC100288524, LOC100288846, LOC100289656, LOC100294362, LOC100499484, LOC100505854, LOC100506013, LOC100506068, LOC100506713, LOC100506779,
LOC100507050, LOC100507066, LOC100507240, LOC100507246, LOC100507346, LOC100507421, LOC100507495, LOC100507588, LOC100652770, LOC145663, LOC149086, LOC150197, LOC157381, LOC253962, LOC257396, LOC283392, LOC283481, LOC283731, LOC283761, LOC284648, LOC284801, LOC285456, LOC286002, LOC286189, LOC339593,
LOC386597, LOC388796, LOC388906, LOC392232, LOC400456, LOC400657, LOC400927, LOC402160, LOC407835, LOC440288, LOC440461, LOC440925, LOC440944, LOC494558, LOC550643, LOC554223, LOC643733, LOC648809, LOC648987, LOC653486, LOC727915, LOC728558, LOC728739, LOC729911, LOH12CR2,
LONRF2, LONRF3, LPAR3, LRAT, LRCH2, LRFN2, LRFN5, LRP2, LRRC10B, LRRC14B, LRRC17, LRRC32, LRRC36, LRRC3B, LRRC40, LRRC46, LRRC71, LRRC8C, LRRC8C-DT, LRRC8D, LRRK1, LSR, LURAP1L, LUZP6, LVRN,
LYRM9, LYSMD2, LZTR1, M6PR, MAD2L2, MADD, MAGED2, MAL, MAL2, MAN1A2, MAP3K12, MAP3K15, MAP3K21, MAP3K9, MAPK4, MAPK8IP2, MAPRE2, MAPT, MARK1, MARK2P9, MARVELD3, MASP1, MATK, MBTPS2, MCF2L,
MCIDAS, MCM10, MCM3AP, MCOLN3, MDFI, MDGA2, MDH1, MED22, MED30, MED31, MED4, MEGF11, MEIOC, MEOX2, METTL16, METTL18, METTL24, METTL9, MFAP2, MFAP5, MFF, MFSD11, MFSD6, MGAT3, MGAT5B,
MGC16703, MGST1, MIA3, MINDY3, MIPOL1, MIR1-2, MIR1208, MIR1253, MIR128-1, MIR148A, MIR184, MIR193B, MIR203A, MIR203B, MIR2110, MIR221, MIR2276, MIR301A, MIR3064, MIR3189, MIR34B, MIR3656, MIR3665, MIR3922, MIR4258,
MIR4469, MIR4488, MIR4520-1, MIR4520-2, MIR4526, MIR4665, MIR4678, MIR4687, MIR4755, MIR4764, MIR4783, MIR4799, MIR504, MIR5047, MIR601, MIR623, MIR632, MIR636, MIR663A, MIR7-3, MIR7-3HG, MIR99A, MIRLET7C, MLANA, MLKL,
MMD2, MMP15, MMP25, MOB4, MOCS2, MORC2, MOV10, MPND, MPV17L2, MRAP, MRFAP1L1, MRGPRE, MRPL1, MRPL10, MRPL24, MRPL42, MRPL46, MRPL58, MRPS11, MRPS18A, MRPS18C, MRPS24, MRPS33, MRPS35, MSI1,
MSRB2, MST1P2, MSX2P1, MT1F, MT3, MTBP, MTERF1, MTG2, MTMR7, MTNR1A, MTNR1B, MTPN, MTR, MTRF1, MTUS1, MX2, MXD1, MXRA5, MYBPC2, MYCN, MYH11, MYO15B, MYO1E, MYO5B, MYO7A,
MYOCD, MYOM3, MYRIP, NAALAD2, NALF1, NALF2, NANP, NAP1L2, NAPA, NAPEPLD, NARF, NAV1, NBEAL1, NCALD, NCAN, NCCRP1, NCKAP5, NCOA3, NCSTN, NDFIP1, NDNF, NDRG4, NDST3, NDUFA6, NDUFA9,
NDUFAF7, NDUFB4, NDUFS1, NDUFS5, NECAB1, NEFH, NEK3, NELL1, NEMF, NEUROG1, NEUROG2, NFE2, NFYC, NGB, NHLRC3, NHSL1-AS1, NHSL2, NIBAN1, NIBAN2, NIF3L1, NIP7, NIPAL2, NKAPD1, NKD1, NKX2-4,
NLGN4X, NLGN4Y, NLRC5, NLRP6, NMU, NMUR1, NOL4, NOSIP, NOTUM, NOVA2, NPBWR1, NPFFR1, NPHS2, NPM2, NPM3, NPNT, NPPB, NPPC, NPR1, NPY, NPY2R, NPY5R, NR0B1, NR1H2, NR1I2,
NRARP, NRBP1, NRDC, NRG1, NRG3, NRG4, NRIP3, NRK, NRP1, NRROS, NT5C1A, NTM, NTN4, NTS, NTSR1, NUCB2, NUDT21, NUDT5, NUP35, NUP42, NUP93, NUSAP1, NVL, NWD2, NXPH3,
OCLN, ODAD2, ODAPH, OGFOD1, OGN, OIP5, OLIG2, OPA1, OPN4, OPRK1, ORC2, ORC5, OSBPL1A, OTOP1, OTOP2, OVOL1, OVOL2, OXR1, OXT, P2RX2, P4HB, PAAF1, PABIR3, PABPC5, PABPN1,
PACSIN1, PADI2, PAK5, PALM3, PAN2, PANK1, PANX2, PAPLN, PAPOLA, PAR1, PARK7, PARP12, PARP4, PARPBP, PCAT19, PCDH10, PCDH17, PCDH9, PCDHAC1, PCDHB11, PCDHGA10, PCDHGB3, PCNX1, PCOLCE2, PCP4L1,
PCSK1N, PCSK2, PCYOX1L, PDAP1, PDCD11, PDE1B, PDE1C, PDE2A, PDE3A, PDE9A, PDGFD, PDPN, PDZD9, PDZRN4, PES1, PEX11B, PEX5L, PFDN5, PFKM, PFN3, PGBD4, PGM2L1, PGP, PGPEP1, PHF19,
PHF24, PHGDH, PHOX2B, PIANP, PICALM, PIERCE2, PIEZO2, PIGA, PIGB, PIGL, PIH1D2, PIK3IP1, PISD, PKD2L2, PKHD1L1, PKP2, PLA2G3, PLA2G7, PLCXD1, PLCXD3, PLEKHA7, PLEKHD1, PLEKHG1, PLEKHG4, PLK5,
PLLP, PLOD2, PLP1, PLPP6, PLPPR4, PLXNA4, PMPCA, PMPCB, PNMA1, PNMT, PNN, PNPLA4, PNPLA5, PNPO, PODXL2, POFUT3, POLB, POLDIP2, POLDIP3, POLR1E, POLR2F, POLR2H, POLR2I, POLR3F, POLR3H,
POMC, PON2, POP5, POU2AF3, PPBP, PPFIA2, PPIL3, PPM1K, PPM1N, PPME1, PPP1R16B, PPP1R1A, PPP1R1B, PPP1R3F, PPP3CB, PPTC7, PRDM14, PRDM16-DT, PRDM2, PRDX2, PREX2, PRICKLE2, PRKCG, PROK2, PROSER1,
PRR11, PRR25, PRR35, PRR5, PRRG1, PRRX2, PSD2, PSIP1, PSMA3-AS1, PSMA6, PSMB1, PSMD11, PSMD3, PTCHD1, PTER, PTGS2, PTH2R, PTPN13, PTPN22, PTPN5, PTPRD, PTPRO, PWAR5, PXMP4, QRFPR,
QSOX1, QTMAN, R3HCC1, RAB19, RAB27B, RAB38, RAB3C, RAB3IP, RAB5A, RAB5C, RABGGTA, RACK1, RAD21L1, RAD51AP1, RAD9B, RAET1L, RAI2, RALGAPA1, RAMP2, RAMP3, RANBP17, RASAL1, RASEF, RASGEF1C, RASGRF2,
RASGRP1, RASGRP2, RASL10A, RAVER2, RBBP5, RBIS, RBM20, RBM25, RBM47, RBP7, RCN1, RDH11, RDH13, REEP1, REEP4, REG4, RELN, REM1, RET, REXO1, RFT1, RFX6, RGCC, RGS2, RGS22,
RGS4, RGS6, RGS7BP, RHBG, RHOBTB1, RHOV, RIC3, RIIAD1, RIMS2, RIPK4, RIPPLY1, RNASEK, RNASEK-C17orf49, RND1, RNF121, RNF126P1, RNF139, RNF150, RNF152, RNF182, RNF20, RNF39, RNF5P1, RNU12, RNU4ATAC,
RNU6ATAC, RO60, ROCK1P1, ROR2, RORB, RPL26, RPL28, RPL34, RPL36A, RPL36A-HNRNPH2, RPL41, RPL6, RPL7, RPL7A, RPP25, RPS14, RPS6, RPS6KA2, RPS6KA5, RRAGA, RRAGB, RRAGD, RSL24D1, RSPO4, RSRC2,
RTCA, RTN1, RUBCNL, RUMY2, RUMY4, RUSF1, RYR2, S1PR5, SACK1B, SACK1E, SALL1, SALL3, SAP130, SAYSD1, SBK1, SBSPON, SCAMP5, SCAND1, SCARA5, SCGB1C1, SCGN, SCRG1, SCRN3, SCRT1, SCRT2,
SCTR, SCUBE2, SDCBP, SDF2L1, SDK2, SEC11A, SEC14L4, SEC22C, SELENOV, SENP1, SEPTIN3, SERPINE3, SERTAD1, SERTAD3, SERTM1, SETBP1, SETD1A, SETD4, SEZ6L, SF3A1, SF3B4, SFMBT2, SFRP1, SFRP5, SGK3,
SGMS1, SGPP2, SH2D1A, SH3BGR, SHANK3, SHC2, SHISA3, SHISA7, SHISAL2A, SHROOM3, SIAH3, SIDT1, SIDT2, SIKE1, SIX6, SKA2, SKAP1, SKIDA1, SLAIN1, SLC15A1, SLC16A11, SLC17A6, SLC17A8, SLC1A1, SLC22A16,
SLC22A17, SLC24A3, SLC25A18, SLC25A24, SLC25A53, SLC26A10P, SLC26A5, SLC29A2, SLC30A3, SLC30A4, SLC30A9, SLC34A2, SLC35B1, SLC35B4, SLC35D3, SLC35E4, SLC35F1, SLC35F4, SLC3A2, SLC44A3, SLC47A1, SLC4A10, SLC4A11, SLC5A5, SLC5A8,
SLC67A2, SLC68A1, SLC6A1, SLC6A3, SLC6A7, SLC7A10, SLC9A3, SLC9A4, SLC9A5, SLC9C1, SLCO4A1, SLCO5A1, SLFN11, SLFN12, SLIRP, SLIRP-OT1, SLIT2-IT1, SLITRK3, SLITRK5, SLX4, SMAGP, SMTN, SNAP23, SNAP91, SNCAIP,
SNHG1, SNHG10, SNHG12, SNORA16A, SNORA21, SNORA26, SNORA44, SNORA48, SNORA55, SNORA65, SNORD111B, SNORD113-6, SNORD12C, SNORD1A, SNORD2, SNORD24, SNORD25, SNORD26, SNORD36A, SNORD36B, SNORD60, SNORD65, SNORD72, SNORD75, SNORD76,
SNORD83A, SNORD83B, SNORD87, SNORD93, SNORD95, SNRNP200, SNRNP27, SNRNP40, SNRPB2, SNTB2, SNUPN, SNW1, SNX22, SNX24, SNX31, SOWAHA, SOWAHB, SOX2, SOX7, SP110, SP5, SP8, SP9, SPAG1, SPAG17,
SPAG8, SPAG9, SPATA41, SPATS1, SPG21, SPINK2, SPNS1, SPR, SPTBN4, SPTSSB, SRD5A2, SREK1IP1, SRGAP3, SRGN, SRSF11, SRY, SSBP1, SSTR5, SSUH2, ST14, ST7, ST7-OT4, ST8SIA3, ST8SIA6, STAC,
STAC2, STAT3, STAT4, STAT5A, STEAP2, STK24, STK26, STK32A, STK38L, STMND1, STMP1, STRA6, STRADA, STRIP1, STUM, STXBP5L, SUCLG1, SULF2, SUPV3L1, SUV39H2, SV2C, SVEP1, SWSAP1, SWT1, SYCE3,
SYCN, SYCP1, SYF2, SYK, SYN2, SYNE1, SYNE2, SYNGR3, SYPL2, SYT10, SYT12, SYT2, SYT3, SYT9, TAF7, TAFA4, TAL1, TANGO6, TARBP2, TBC1D10B, TBC1D30, TBC1D32, TBCB, TBCCD1, TBL1Y,
TBX3, TBX4, TCN2, TCP1, TDP1, TEAD2, TECPR2, TECTA, TEK, TEKT1, TEKT2, TESK2, TET1, TEX10, TF, TFAP2C, TFCP2L1, TFEC, TGOLN2, THAP12, THAP7-AS1, THBD, THBS4, TIAM1, TICAM2,
TICRR, TIGD2, TIMM17A, TINCR, TLCD3B, TLCD4-RWDD3, TLL1, TLR2, TLX2, TM6SF1, TMC5, TMC7, TMEFF2, TMEM130, TMEM131L, TMEM132E, TMEM150C, TMEM151A, TMEM151B, TMEM163, TMEM176B, TMEM179, TMEM196, TMEM215, TMEM219,
TMEM235, TMEM41A, TMEM60, TMEM61, TMEM69, TMEM74, TMEM74B, TMIE, TMOD1, TMOD4, TMPRSS11D, TMPRSS2, TMSB4X, TMT1A, TNFRSF10C, TNFRSF11A, TNFRSF1A, TNFRSF8, TNFSF9, TNK1, TNKS2, TNPO3, TOE1, TOMM22, TOMM40,
TP53, TP73, TPD52, TPI1P2, TPM3, TPRKB, TPTEP1, TRAF6, TRAF7, TRAM1L1, TRHDE, TRIM2, TRIM36, TRIM4, TRMT1L, TRO, TRPC6, TSFM, TSG101, TSHZ2, TSPAN33, TTBK1, TTC12, TTC22, TTC28,
TTC39A, TTLL10, TUBA1B, TUBA8, TUBB4A, TUBB4B, TUBGCP4, TUFT1, TUSC1, TUT7, TXLNGY, TXN2, TXNDC12, TXNL4B, TYK2, TYMP, UBALD2, UBE2B, UBE2I, UBE2QL1, UBE2R2, UBE2T, UBE2W, UBE3D, UBL7,
UBR1, UBXN4, UCHL1, UCHL5, UCN, UCP1, UFSP2, UGT8, UHMK1, ULBP1, UNC13A, UPK3A, UQCR10, UQCRB, UQCRC2, USF1, USH1G, USO1, USP8, USPL1, UTP15, VAT1L, VAX1, VIRMA, VMA12,
VMO1, VPS29, VPS33B, VRK3, VSTM2A, VWA2, VWA5B2, VWA8, WASHC4, WBP1, WDPCP, WDR4, WDR89, WFIKKN2, WHRN, WNK3, WNT11, WNT2, WNT3A, WNT7A, WNT9B, WWTR1, XIST, XRN1, YAE1,
YBX3P1, YJU2, YJU2B, ZBED8L, ZBTB18, ZBTB34, ZBTB41, ZBTB5, ZBTB8B, ZC2HC1A, ZC3H4, ZC3HAV1, ZCCHC17, ZCCHC9, ZDHHC13, ZDHHC22, ZDHHC23, ZDHHC24, ZFP37, ZG16, ZKSCAN7, ZMPSTE24, ZMYM3, ZMYND11, ZMYND12,
ZNF121, ZNF14, ZNF175, ZNF202, ZNF207, ZNF219, ZNF226, ZNF229, ZNF271P, ZNF283, ZNF284, ZNF317, ZNF41, ZNF410, ZNF419, ZNF467, ZNF510, ZNF524, ZNF546, ZNF548, ZNF556, ZNF559, ZNF559-ZNF177, ZNF565, ZNF568,
ZNF569, ZNF573, ZNF585A, ZNF613, ZNF614, ZNF620, ZNF662, ZNF677, ZNF709, ZNF77, ZNF773, ZNF775, ZNF780B, ZNF804A, ZNF804B, ZNF816, ZNF816-ZNF321P, ZNF829, ZNFX1, ZNHIT3, ZSCAN10, ZSCAN22, ZSCAN30

Gene list: EZH2 skeletal muscle myoblast hg19
